Organism: Canis lupus familiaris
Source: Gene Ontology annotations
Aspect: molecular function
Evidence codes: IEA electronic annotation

Genes annotated directly (3):
- ABCB1 (ATP binding cassette subfamily B member 1): enables, IEA
- ATP11A (ATPase phospholipid transporting 11A): enables, IEA
- LOC611901 (phospholipid-transporting ATPase FetA-like): enables, IEA

GO term: phosphatidylethanolamine flippase activity
Catalysis of the movement of phosphatidylethanolamine from the exoplasmic to the cytosolic leaflet of a membrane, using energy from the hydrolysis of ATP.
Identifier: GO:0090555
Synonyms: phosphatidylethanolamine flippase activity (exoplasmic to cytosolic leaflet)
Parent terms: is a glycerophospholipid flippase activity
